Transcription factor: DZIP1 (DAZ interacting zinc finger protein 1)
Species: Homo sapiens
Database: ChEA3, Enrichr query co-occurrence library
Content: the 300 genes that most often appear with the factor in gene lists submitted for enrichment analysis

Co-occurring genes (299):
PXDN, NCOA3, DDR2, DLEC1, PCDHB16, FBN1, DPYSL2, FZD9, AKAP12, VCAN, DPYSL3, SERPINB8, LRIG1, HOOK1, FSTL1, SLIT2, HOOK2, SERPINE2, FN1, SULF2, CHD6, SPARC, PRNP, LPAR1, PDGFRA,
AURKB, PTP4A3, TGFBR3, CADPS2, FGFR1, CELSR1, NFIB, SMIM29, DKK3, VIM, CALD1, CCND2, MMP2, ANTXR1, SYNE1, MEIS2, COL5A1, KCNMA1, HHAT, FAT1, ARL4C, IGFBP4, NCAM1, IGFBP5, PCDH7,
PDPK1, EGR1, CDH2, RUNX1T1, SFRP1, MYLK, PRKCSH, CCN2, DCLK1, RBMS3, BHLHE40, COL1A1, PLPPR3, MRC2, TRIB2, ROBO1, FAT4, CXCL10, ANK3, FLRT2, COL4A2, TIMP2, NFIA, PLOD2, GJA1,
PKN1, CFH, THBS1, NELL2, CACNA1A, MAP1B, CXCL12, FGFR2, JUN, MYCBP2, MRTFA, COL12A1, LAMB1, ADAMTS1, WNT5A, FBLN1, ANK2, TINAGL1, TCF7L2, GPM6B, FANCA, SEMA5A, CDH11, CYP1B1, COL5A2,
NAV2, GPC6, NID2, CACNA2D1, TIMP3, RGS2, NRP1, KCTD12, PTPN13, COL6A2, CRIM1, SLIT1, LTBP1, ITM2C, POLR1G, TGFB2, AXL, NBEA, CCND1, COL1A2, COL4A1, TPM1, BICC1, SYTL2, SGK1,
TGFBI, F2R, RECK, PTPRD, BCAT1, SULF1, FRMD4A, MEIS1, GEM, HTRA1, PIK3R1, TNC, MSRB3, ZEB2, ABCA1, PLAGL1, PBX1, LIFR, CTDSP2, PMEPA1, ZEB1, PLPP3, ITGA6, CADM1, ETV1,
SCARA3, PTGS2, ALCAM, DUSP6, PLK2, CDKN1A, LOXL2, BNC2, MYH10, METAP2, COLEC11, CHEK2, ANK1, NID1, DCN, FBLN5, CCDC80, AHNAK, AEBP1, NEGR1, ABAT, TENM4, POPDC1, DDIT4, SSBP2,
MYO6, IGFBP3, EMB, GSN, ENAH, SH3PXD2A, SETBP1, TRIM2, PEG10, LTBP3, COL6A1, EFNA5, TNS1, ARID5B, MEF2C, COL16A1, COL3A1, CCN1, SLC2A3, EFEMP1, ENPP2, GUCY1A1, SYT11, THY1, CHD3,
KIF5C, PLXNC1, GAS7, THBS2, UCHL1, MN1, CPE, PSD3, SDC2, FBN2, WWTR1, ADGRL2, GAS1, DAPK1, ATP2B4, ETV5, LHFPL6, C1D, CKB, DST, MMP16, TTC28, IGFBP7, EBF1, FADS1,
VEGFA, NPPC, SORBS2, FST, TRPS1, PDGFC, PDE5A, NPRL3, ANGPT1, LIMCH1, LOX, HECA, FSCN1, SOBP, NRCAM, CLIP3, FOS, EPHA4, FRY, LGALS12, RAB31, EDIL3, GNG2, NAV1, PRRX1,
LNX1, SOCS2, RNF144A, FAM171B, ETS1, GRIA3, ID4, FBLN2, ARNT2, PLAT, JAM2, MCAM, NEXN, PTN, TAGLN, DMD, SATB1, CLU, BASP1, SEMA6D, FARP1, PLTP, EFNB2, SLC1A3, SERPINF1,
PTPN14, ST8SIA1, AHI1, GLT8D2, DOCK9, EDNRB, NR2F2, IGDCC4, NTRK2, JAG1, PRICKLE1, PPP1R3C, CD44, SYNM, PLCB1, IRS2, SESN3, FYN, GFPT2, FOXC1, MATN2, DDX11, COL14A1, AMIGO2
